# ORC4

Organism: Homo sapiens
Source: miEAA, miRTarBase mature

microRNAs (88):
hsa-miR-3944-5p, hsa-miR-103a-3p, hsa-miR-889-5p, hsa-miR-1910-3p, hsa-miR-145-5p, hsa-miR-4722-5p, hsa-miR-3163, hsa-miR-5195-3p, hsa-miR-302f, hsa-miR-4768-3p, hsa-miR-3121-5p, hsa-miR-195-5p, hsa-miR-6808-5p, hsa-miR-449c-5p, hsa-miR-4482-5p, hsa-miR-107, hsa-miR-192-5p, hsa-miR-4524a-5p, hsa-miR-4666a-5p, hsa-miR-765, hsa-miR-215-5p, hsa-miR-548ad-3p, hsa-miR-338-3p, hsa-miR-6893-5p, hsa-miR-6838-5p,
hsa-miR-646, hsa-miR-5586-5p, hsa-miR-5187-5p, hsa-miR-5703, hsa-miR-5589-5p, hsa-miR-3123, hsa-miR-511-5p, hsa-miR-4524b-5p, hsa-miR-940, hsa-miR-1225-5p, hsa-miR-497-5p, hsa-miR-16-5p, hsa-miR-6511a-5p, hsa-miR-6728-5p, hsa-miR-6838-3p, hsa-miR-3613-3p, hsa-miR-15a-5p, hsa-miR-424-5p, hsa-miR-3977, hsa-miR-1229-5p, hsa-miR-34b-5p, hsa-miR-6841-5p, hsa-miR-4311, hsa-miR-503-3p, hsa-miR-4430,
hsa-miR-4666b, hsa-miR-1252-5p, hsa-miR-651-3p, hsa-miR-5787, hsa-miR-4711-3p, hsa-miR-4423-3p, hsa-miR-15b-5p, hsa-miR-657, hsa-miR-2682-5p, hsa-miR-4289, hsa-miR-513b-5p, hsa-miR-143-5p, hsa-miR-3652, hsa-miR-4506, hsa-miR-5589-3p, hsa-miR-6837-5p, hsa-miR-1910-5p, hsa-miR-1912-3p, hsa-miR-376c-3p, hsa-miR-6842-3p, hsa-miR-4434, hsa-miR-590-5p, hsa-miR-6830-3p, hsa-miR-3665, hsa-miR-503-5p,
hsa-miR-5092, hsa-miR-3130-5p, hsa-miR-4516, hsa-let-7b-5p, hsa-miR-1295b-5p, hsa-miR-4530, hsa-miR-21-5p, hsa-miR-4685-5p, hsa-miR-4275, hsa-miR-4540, hsa-miR-4505, hsa-miR-6770-5p, hsa-miR-7849-3p
